GO term: RNA polymerase II cis-regulatory region sequence-specific DNA binding
Species: Arabidopsis thaliana
Database: Gene Ontology annotations
Description: Binding to a specific upstream regulatory DNA sequence (transcription factor recognition sequence or binding site) located in cis relative to the transcription start site (i.e., on the same strand of DNA) of a gene transcribed by RNA polymerase II.
Identifier: GO:0000978
Parent terms: is a RNA polymerase II transcription regulatory region sequence-specific DNA binding; is a cis-regulatory region sequence-specific DNA binding
Child terms with annotated genes: E-box binding (1); GC-box binding (1)
Aspect: molecular function
Evidence codes: IBA biological aspect of ancestor; IDA direct assay; IEA electronic annotation; IPI physical interaction

Genes annotated directly (10):
- AMS (basic helix-loop-helix (bHLH) DNA-binding superfamily protein): enables, IDA PMID:24804694
- AT1G61660 (basic helix-loop-helix (bHLH) DNA-binding superfamily protein): enables, IDA PMID:25827016; IBA
- BES1 (Brassinosteroid signaling positive regulator (BZR1) family protein): enables, IDA PMID:24981610
- CDF1: enables, IDA PMID:22628657
- MYB2 (myb domain protein 2): enables, IDA PMID:23154535
- MYB56 (myb domain protein 56): enables, IDA PMID:24981610; IBA
- TCP8 (TCP family transcription factor): enables, IDA PMID:21297037
- WRKY13 (WRKY DNA-binding protein 13): enables, IDA PMID:26025534
- WRKY75 (WRKY DNA-binding protein 75): enables, IPI with CPC PMID:24676857
- ZAT6 (6): enables, IDA PMID:26983992

Genes annotated directly: enables, IBA (221):
AGL90, AT5G43175, MYB25, MAF5, AT2G34820, AGL31, AGL39, AT1G27660, HSFA2, AGL57, AGL96, AGL76, AT2G20100, KNAT3, AT5G26865, AT4G02880, MYB100, BLH7, RSL1, AP1, AGL102, AT2G46810, AGL103, UNE12, AT2G14760,
AGL67, ATH1, SHA, HSFB3, HSFB4, HSF4, FLC, bHLH071, MYB1, BZIP24, AGL43, MYB52, HSFA1D, AT5G55690, MYB88, MYB73, HSFB2A, AGL78, AT1G03040, AGL50, LRL1, AT5G27810, KNAT1, AGL18, BLH4,
AGL42, STM, AT4G29100, MYB3R2, MYB115, AT5G64980, RPL, BEL1, AGL56, BLH5, SHP2, AT5G35120, AT-HSFB2B, FLP, AT4G18870, AT1G72350, AGL98, YY1, SHB, SHP1, MYB119, AGL104, bZIP23, RHD6, AGL8,
KNAT7, AGL51, AGL53, MYB110, AGL16, BLH11, AGL85, AT4G01460, MYB54, AGL92, AGL77, AGL28, MAF4, MYB3R-3, AT5G65320, AGL55, AGL65, CAL, HSFA1E, AT1G31050, AT4G05170, AGL44, AGL23, AT2G41470, MYB69,
AT1G05805, AGL83, AGL81, MYB70, BLH3, AT2G31730, AG, AGL71, HSFA3, MAF3, AT5G38620, AT1G30670, AT3G22100, FBH3, LRL2, KNAT2, bZIP19, KNAT5, AT5G27944, B70, AGL94, AGL66, AT1G49830, RSL2, AT3G29340,
AT4G36590, AGL6, AGL80, AGL91, AGL58, AGL48, MYB64, AGL15, KNAT6, AT3G19500, SEP2, AT3G20640, GOA, PC-MYB1, AGL13, AGL17, MYBR1, FBH4, AGL14, AGL61, BLH1, AT4G37435, BLH8, AGL82, AGL38,
AGL75, STK, HSFC1, AGL12, TT16, HSFA8, AT2G43140, AGL46, AGL19, AGL99, FBH1, AT-HSFA7B, BLH2, AGL30, AGL54, HSFA7A, AGL72, AGL29, MYB118, BLH6, SEP1, MYB77, AGL49, AGL86, MYB3R-4,
AGL33, HSFA6A, AP3, AGL59, MYB117, BEL10, SEP4, AGL105, FBH2, HSFA6B, LRL3, MAF1, AT1G48150, MYB98, AT1G33070, HSFA9, HSF A4A, AGL20, AT4G12750, KNAT4, AT1G22490, SVP, AT1G59930, AGL24, AT3G61950,
RSL4, AGL93, PI, AT3G05860, AT-HSFA5, AGL52, AGL97, AGL36, AGL21, MYB3R-5, SEP3, HSF1, AT1G59920, HSF3, PHE1, MYB109, AT1G72210, AT1G05710, MYB105, RHA1, AGL62

Genes annotated directly: contributes to, IBA (21):
- NF-YB8 (nuclear factor Y, subunit B8)
- NF-YB3 (nuclear factor Y, subunit B3)
- NF-YB7 (nuclear factor Y, subunit B7)
- NF-YC3 (nuclear factor Y, subunit C3)
- NF-YB2 (nuclear factor Y, subunit B2)
- NF-YC5 (nuclear factor Y, subunit C5)
- NF-YC8 (nuclear factor Y, subunit C8)
- NF-YC1 (nuclear factor Y, subunit C1)
- MYB4R1 (myb domain protein 4r1)
- NF-YB1 (nuclear factor Y, subunit B1)
- SRD2 (snRNA activating complex family protein)
- NF-YB6 (nuclear factor Y, subunit B6)
- NF-YB10 (nuclear factor Y, subunit B10)
- NF-YB4 (nuclear factor Y, subunit B4)
- NF-YC6 (nuclear factor Y, subunit C6)
- NF-YC4 (nuclear factor Y, subunit C4)
- NF-YC7 (nuclear factor Y, subunit C7)
- LEC1 (Histone superfamily protein)
- NF-YC2 (nuclear factor Y, subunit C2)
- NF-YB5 (nuclear factor Y, subunit B5)
- NF-YC9 (nuclear factor Y, subunit C9)

Genes annotated directly: enables, IEA; IBA (6):
ATE2F2 DEL1 DEL2 DEL3 E2F1 E2F3

Further genes annotated to more specific terms (2):
- BHLH92 (basic helix-loop-helix (bHLH) DNA-binding superfamily protein)
- AT1G06170 (basic helix-loop-helix (bHLH) DNA-binding superfamily protein)
